Organism: Homo sapiens
Source: Enrichr library Rummagene signatures
Set type: gene sets mined from supplementary tables of open-access papers
Resource: https://rummagene.com/

Labelled up (87):
ANXA7, ZC3H18, NUP98, IREB2, FAM120A, HDGF, PDS5B, BANP, NUP160, NPLOC4, USP32, XPO5, SPAST, ATP11B, RECQL4, CRLF3, GATAD2A, TAOK1, LIG1, RNF10, YIPF6, SUCO, KHDC4, PSMD4, TFCP2,
GDI2, UHRF2, SLC7A6, ACTR10, RELL1, NSD1, TOP3A, YPEL5, CAPRIN1, FUBP1, DCAF17, CTCF, USP6, DDX6, ZNF569, UBAP2L, PHF3, BCL11B, WDR59, ZMYND8, NNT, RELB, ARHGEF12, SOX6, RNF38,
HACD1, MYBL2, HSD17B12, KIF15, CARHSP1, FECH, PRKDC, CELF1, ENOPH1, TENT2, HP1BP3, RBBP8, TAOK3, HPS4, TMEM131L, LRRFIP2, AGO2, ASAP1, UBAP2, PCMTD1, GNB1, QSOX2, CLK1, CLEC16A, PDZD8,
CLASP2, KIF23, SCFD1, CUX1, TMEM138, FRMD4A, PHC3, PRKCSH, USP48, POMT1, CACUL1, WBP1L

Set: PMC6359771-13020 2019 225 MOESM3 ESM.xlsx-up-Unnamed 2
Study: PMC6359771
